microRNA set: chr14 4937943 4947228
Species: Gallus gallus
Database: miEAA, miRBase Cluster precursor

microRNAs (2):
- gga-mir-1682
- gga-mir-33-2
